Organism: Rattus norvegicus
Source: Alliance of Genome Resources disease annotations
Evidence codes: IEA electronic annotation

Associated genes (1):
- Aimp1 (aminoacyl tRNA synthetase complex-interacting multifunctional protein 1): implicated via orthology, IEA based on AIMP1 (Hsa)

Disease: hypomyelinating leukodystrophy 3
A hypomyelinating leukodystrophy characterized by autosomal recessive inheritance of early infantile onset of global developmental delay, lack of development, lack of speech acquisition, and peripheral spasticity associated with decreased myelination in the central nervous system that has material basis in homozygous mutation in the AIMP1 gene on chromosome 4q24.
Identifier: DOID:0060790
Synonyms: HLD3; leukodystrophy, hypomyelinating, 3; Pelizaeus-Merzbacher-like disease, autosomal recessive, 2; Pelizaeus-Merzbacher-like disease due to AIMP1 mutation; perinatal sudanophilic leukodystrophy
Parent terms: is a autosomal recessive disease; is a hypomyelinating leukodystrophy
